Transcription factor: ZNF836 (zinc finger protein 836)
Species: Homo sapiens
Database: ChEA3 tissue library, heart
Content: genes co-expressed with the factor in samples of this tissue

Co-expressed genes (300):
ZNF616, AASDH, SMAD5, ZNF551, ZNF614, TOPORS, MIER3, HAUS6, MAPK8, MIS18BP1, ZNF28, ZNF443, RAD54B, THUMPD1, ZNF107, CD2AP, ERI1, ZMYM1, ZNF627, PIK3C3, SRBD1, ATF2, ESCO1, ZFP82, NUDT21,
ZNF678, ARFGEF1, LRP6, ZNF12, SUZ12, CEP162, TMEM33, SLC30A6, ZMYM4, ZNF644, ZBTB33, ZNF737, SMC6, RLF, ZNF138, TOPBP1, ETAA1, ZBTB24, SMARCAD1, ZNF623, PALS1, ZNF14, TPP2, KRABD5, ZNF501,
ZBTB1, ZFP62, PDS5B, CRNKL1, ALG6, WDR35, ZSCAN12, RBM27, ZNF180, BAG4, TAF1B, ICE1, PWWP2A, ANGEL2, SWT1, ZFP37, NUDCD1, OSBPL8, ZNF480, RP11-382A20.3, CNTLN, ZNF558, MIB1, C1GALT1, SKIL,
CCNT2, ZW10, RFX3, ZBTB6, ICE2, SMAD2, VPS54, ZNF823, GPBP1, RBAK, KIAA1586, KRIT1, MAN1A2, CENPC, WDR75, ETNK1, NBN, APAF1, ZNF518B, SPTY2D1, ZGRF1, ZNF681, INTS2, UBXN7, ZNF432,
ERCC6L2, ZNF426, ZNF329, NUFIP2, SOCS4, PPP4R3A, ZNF254, TBC1D32, ZNF669, AEBP2, UBA6, GPATCH2, SELENOI, NAA35, PRPF40A, U2SURP, GEN1, AHCTF1, WDR5B, ZNF451, ZNF268, GPRASP3, ZNF510, BLOC1S5, YES1,
SF3B1, CNOT7, IREB2, USP1, VMA21, RPGRIP1L, PIK3R4, ZNF721, ARHGAP12, RAP2A, POFUT3, UHRF2, DCLRE1A, ZNF146, ITGB3BP, MAGI3, ACVR2A, TMTC3, ZNF613, ZNF788P, RNGTT, ZNF184, TRNT1, FBXO45, CEPT1,
SLC25A24, ZUP1, RPS6KC1, MLH3, MANEA, DESI2, ZNF780A, MEX3C, MFAP3, ZNF195, SUV39H2, FIGNL1, THAP12, TRIM37, KLHL9, EXOSC3, ZIK1, LRRC40, BTBD7, PHF20, USP8, ABHD17B, AGPS, RANBP2, EXOC5,
ZNF578, NOC3L, LSM11, YOD1, EIF4B, PIBF1, ZNF615, TLK1, SPATA7, XRN2, GMPS, RBM26, ARID4B, ZNF33A, WAPL, SLX4IP, SCYL3, SP4, GPALPP1, MITD1, GXYLT1, ZNF354C, CWC22, ARL6, CDC40,
ELMOD2, NDC1, RSBN1, RP11-313J2.1, CTD-2561J22.2, NRIP1, TAF5, MCM9, WDR43, TXNDC16, SACM1L, NUP35, ZNF841, ZNF33B, ZNF829, FAM135A, LARS1, KIAA1143, ZSCAN29, CDKAL1, PAN3, ESCO2, WDR48, USP6NL, TMED8,
ZDHHC20, TNPO1, ZNF850, CENPK, ZNF548, LIN54, ZFYVE9, LIN7C, FLVCR1, ZNF649, FANCB, FOXN2, RGPD6, ZNF286A, GPSM2, SEPTIN10, PRPF39, PUS7L, WWC2, ZNF525, DDX52, SLC38A9, CCNC, JMJD1C, PANK3,
CMTR2, NCBP1, TRMT11, GTF3C3, PTPRG, ZNF776, RNF138, MORC3, STAG1, MSL2, MAP3K2, RAPGEF6, ZNF430, N4BP2, TCF12, CLTC, PDCL, FMNL2, TNKS, XPO1, GMFB, CSNK1G3, ARL5B, RAD18, STYX,
BLTP3B, TAF2, SIKE1, ZNF207, NUP205, LTN1, PTBP3, VEZT, LMBR1, ZBTB34, SPTLC2, PMS1, NUP58, ZMYM5, ATMIN, TBL1XR1, UTP20, KMT5B, ATL2, ZNF260, SRFBP1, XRCC5, SCAF11, PDZD8, ZNF708
